BL458 (TRIP4)
Homo sapiens, Harmonizome dataset NURSA Protein Complexes

Set type: protein complex
Association: protein-protein complex associations by identification of protein in complex recovered using IP-MS
Measurement: protein complex by immuno-precipitation followed by mass spectrometry

Genes (156):
ACTG1, ACTL6A, ANLN, API5, C4B, CBX8, CCAR2, CCT5, CDC23, CDC5L, CDC73, CELF1, CEP170, CHTF18, COBLL1, CPSF6, CRBN, DCD, DDX17, DDX39A, DDX3Y, DDX46, DDX5, DEK, DHX16,
DNM3, DSG1, DSP, ECT2, EEF1A1, EEF1A2, EEF1G, EFTUD2, EIF4A2, EIF4A3, EXPH5, FBLN1, FGD5, FHL2, FHL3, FLNA, FYCO1, GTF2I, GTF2IRD1, GTF3C1, HCFC1, HDAC1, HDAC2, HECTD3, HLTF,
HNRNPLL, HNRNPM, HNRNPU, HSD17B4, HSP90AA1, HSP90AB1, HSPA1B, HSPA1L, HSPA2, HSPA5, HSPA6, HSPA8, HSPD1, IQGAP1, KATNB1, KDM1A, KHDRBS1, KHSRP, KIF2A, KIF2C, KIF4A, KIF4B, KPNB1, LAS1L, LIMS2,
LMNA, MAD1L1, MATR3, MKI67, MLH1, MSH2, MYH9, NAT10, NBPF3, NDRG1, NIBAN2, NOLC1, NOP2, NOP58, NPM1, NUCLEOLIN, NUDT21, NUMA1, OCRL, PARP1, PCBP1, PCBP2, POLD1, POLR1A, POLR1B,
POLR1E, PRPF19, PRPF6, PTBP1, RACGAP1, RAVER1, RBBP5, RFC1, RFC2, RFC3, RFC4, RFC5, RIF1, RPA1, RPL11, RPL8, RPLP0, RUVBL1, RUVBL2, RXRB, SAMD4B, SEPTIN9, SFPQ, SMARCA5, SMC1A,
SMC3, SMDT1, SNRPA, SPACA7, STK10, TARDBP, TCOF1, TMPO, TOP1, TOP2A, TOP2B, TRIM28, TRIM29, TRIM33, TRIP13, TRIP4, TUBA1C, TUBA3E, TUBA4A, TUBB, TUBB2A, TUBB4B, TUBB6, TUBB7P, U2AF1,
UBTF, USP39, VEZF1, VIM, XRCC5, XRCC6
